Organism: Drosophila melanogaster
Source: Alliance of Genome Resources disease annotations
Evidence codes: IEA electronic annotation

Associated genes (5):
- alphaTub84B (alpha-Tubulin at 84B): implicated via orthology, IEA based on TUBA3D (Hsa)
- alphaTub84D (alpha-Tubulin at 84D): implicated via orthology, IEA based on TUBA3D (Hsa)
- alphaTub85E (alpha-Tubulin at 85E): implicated via orthology, IEA based on TUBA3D (Hsa)
- dpp (decapentaplegic): marker via orthology, IEA based on BMP4 (Hsa)
- l(1)G0196 (lethal (1) G0196): implicated via orthology, IEA based on Ppip5k2 (Mmu)

Disease: keratoconus
A corneal disease characterized by structural changes within the cornea causing it to thin and change, leading to a protruding conical shape.
Identifier: DOID:10126
Synonyms: conical cornea
Parent terms: is a corneal disease
